Relations of Homo sapiens SPPL2B in curated interaction databases, through Pathway Commons

SPPL2B interacts with ABCB8 (IntAct/BioGRID) [PMID 28514442, 33961781]; ABHD12 (BioGRID) [PMID 33961781]; ACP2 (IntAct/BioGRID) [PMID 28514442]; ADGRG1 (BioGRID) [PMID 33961781]; ADGRG5 (IntAct/BioGRID) [PMID 28514442]; ADIPOR1 (IntAct/BioGRID) [PMID 28514442, 33961781]; ALG10 (IntAct/BioGRID) [PMID 28514442, 33961781]; ATF6 (BioGRID) [PMID 33961781]; ATP12A (BioGRID) [PMID 33961781]; ATP13A3 (BioGRID) [PMID 33961781]; ATP1A1 (BioGRID) [PMID 33961781]; ATP1A2 (BioGRID) [PMID 33961781]; ATP1A3 (IntAct/BioGRID) [PMID 28514442, 33961781]; ATP1B1 (BioGRID) [PMID 33961781]; ATP1B4 (IntAct/BioGRID) [PMID 26186194, 28514442]; ATP2A3 (BioGRID) [PMID 33961781]; ATP9A (IntAct/BioGRID) [PMID 28514442, 33961781]; B3GALT6 (BioGRID) [PMID 33961781]; BRI3BP (IntAct/BioGRID) [PMID 28514442, 33961781]; BRK1 (IntAct) [PMID 32814053]; C15orf32 (BioGRID) [PMID 33961781]; CADM1 (IntAct/BioGRID) [PMID 28514442, 33961781]; CADM4 (BioGRID) [PMID 33961781]; CANX (BioGRID) [PMID 33961781, 35271311]; CAV2 (BioGRID) [PMID 33961781].
SPPL2B interacts with CCNYL1 (IntAct/BioGRID) [PMID 28514442, 33961781]; CCR6 (BioGRID) [PMID 33961781]; CD300E (IntAct/BioGRID) [PMID 28514442, 33961781]; CD70 (IntAct/BioGRID) [PMID 28514442, 33961781]; CDR2 (IntAct/BioGRID) [PMID 28514442, 33961781]; CDS2 (BioGRID) [PMID 33961781]; CEP44 (IntAct/BioGRID) [PMID 28514442, 33961781]; CERS6 (BioGRID) [PMID 33961781]; CHPT1 (IntAct/BioGRID) [PMID 28514442]; CHRNA4 (BioGRID) [PMID 33961781]; CHRNB1 (BioGRID) [PMID 33961781]; CHRNB2 (BioGRID) [PMID 33961781]; CHRNB4 (BioGRID) [PMID 33961781]; CHRND (IntAct/BioGRID) [PMID 28514442, 33961781]; CHRNE (BioGRID) [PMID 33961781]; CLEC2D (BioGRID) [PMID 33961781]; CLGN (BioGRID) [PMID 33961781]; CLN6 (BioGRID) [PMID 33961781]; CLPTM1 (BioGRID) [PMID 33961781]; CLPTM1L (BioGRID) [PMID 33961781]; CMTM4 (IntAct/BioGRID) [PMID 28514442]; COX14 (BioGRID) [PMID 33961781]; CRELD1 (BioGRID) [PMID 33961781]; CRLF2 (BioGRID) [PMID 33961781]; CYC1 (BioGRID) [PMID 33961781].
SPPL2B interacts with DGAT1 (BioGRID) [PMID 33961781]; DHCR24 (BioGRID) [PMID 33961781]; DR1 (IntAct) [PMID 32814053]; EDDM3B (BioGRID) [PMID 33961781]; EEF1D (IntAct) [PMID 32814053]; EMC2 (BioGRID) [PMID 33961781]; EMC7 (BioGRID) [PMID 33961781]; ENDOD1 (IntAct/BioGRID) [PMID 28514442, 33961781]; ENTPD2 (BioGRID) [PMID 33961781]; ENTPD7 (IntAct/BioGRID) [PMID 28514442, 33961781]; ERGIC2 (IntAct/BioGRID) [PMID 28514442, 33961781]; ERGIC3 (IntAct/BioGRID) [PMID 28514442, 33961781]; EXTL2 (IntAct/BioGRID) [PMID 28514442, 33961781]; EXTL3 (IntAct/BioGRID) [PMID 28514442, 33961781]; FAM187B (IntAct/BioGRID) [PMID 26186194, 28514442, 33961781]; FAM20B (IntAct/BioGRID) [PMID 28514442, 33961781]; FITM2 (IntAct/BioGRID) [PMID 28514442, 33961781]; FMR1 (IntAct) [PMID 32814053]; FUT8 (BioGRID) [PMID 33961781]; FXYD6 (IntAct/BioGRID) [PMID 28514442, 33961781]; GALNT1 (BioGRID) [PMID 33961781]; GHITM (IntAct/BioGRID) [PMID 28514442, 33961781]; GLG1 (IntAct/BioGRID) [PMID 28514442, 33961781]; GLMN (BioGRID) [PMID 33961781]; GNB2 (BioGRID) [PMID 33961781].
SPPL2B interacts with GNPTAB (BioGRID) [PMID 33961781]; GOLGA5 (IntAct/BioGRID) [PMID 28514442, 33961781]; GOLM2 (IntAct/BioGRID) [PMID 28514442]; GPAA1 (BioGRID) [PMID 33961781]; GPAT3 (BioGRID) [PMID 33961781]; GPAT4 (BioGRID) [PMID 33961781]; GPR180 (BioGRID) [PMID 33961781]; GPR89A (BioGRID) [PMID 33961781]; GPR89B (BioGRID) [PMID 33961781]; GPRC5C (IntAct/BioGRID) [PMID 28514442, 33961781]; GPX8 (BioGRID) [PMID 33961781]; GTF2B (IntAct) [PMID 32814053]; GTF3C3 (IntAct) [PMID 32814053]; HACD2 (IntAct/BioGRID) [PMID 28514442, 33961781]; HACD3 (BioGRID) [PMID 33961781]; HAS3 (BioGRID) [PMID 33961781]; HNRNPL (BioGRID) [PMID 28611215]; HS2ST1 (BioGRID) [PMID 33961781]; HSPB1 (IntAct) [PMID 32814053]; HTR3A (IntAct/BioGRID) [PMID 28514442, 33961781]; HTR3C (IntAct/BioGRID) [PMID 26186194, 28514442, 33961781]; IFITM1 (BioGRID) [PMID 33961781]; IGSF3 (IntAct/BioGRID) [PMID 28514442, 33961781]; KDELR1 (BioGRID) [PMID 33961781]; KDELR3 (IntAct/BioGRID) [PMID 28514442, 33961781].
SPPL2B interacts with KIAA2013 (BioGRID) [PMID 33961781]; KIF1B (IntAct) [PMID 32814053]; KLRC1 (BioGRID) [PMID 33961781]; KLRC4 (BioGRID) [PMID 33961781]; KTN1 (IntAct/BioGRID) [PMID 28514442, 33961781]; LAMP1 (BioGRID) [PMID 33961781]; LMAN2 (IntAct/BioGRID) [PMID 28514442, 33961781]; LMAN2L (BioGRID) [PMID 33961781]; LPAR1 (BioGRID) [PMID 26186194]; LRRC52 (BioGRID) [PMID 33961781]; MAOB (BioGRID) [PMID 33961781]; MAVS (IntAct/BioGRID) [PMID 28514442, 33961781]; MBOAT7 (BioGRID) [PMID 33961781]; MCOLN1 (BioGRID) [PMID 33961781]; MFSD5 (IntAct/BioGRID) [PMID 28514442, 33961781]; MFSD8 (BioGRID) [PMID 33961781]; MGST3 (BioGRID) [PMID 33961781]; MICA (BioGRID) [PMID 33961781]; MLLT1 (BioGRID) [PMID 33961781]; MOXD1 (IntAct/BioGRID) [PMID 28514442, 33961781]; MPPE1 (IntAct/BioGRID) [PMID 28514442, 33961781]; MRS2 (IntAct/BioGRID) [PMID 28514442, 33961781]; MT-CO1 (IntAct/BioGRID) [PMID 28514442]; MT-ND4 (BioGRID) [PMID 33961781]; MTCH1 (IntAct/BioGRID) [PMID 28514442, 33961781].
SPPL2B interacts with MTCH2 (IntAct/BioGRID) [PMID 28514442, 33961781]; NBR1 (IntAct/BioGRID) [PMID 28514442, 33961781]; NDUFAF4 (BioGRID) [PMID 33961781]; NDUFB1 (IntAct/BioGRID) [PMID 28514442, 33961781]; NDUFB8 (IntAct/BioGRID) [PMID 28514442, 33961781]; NDUFC2 (IntAct/BioGRID) [PMID 28514442, 33961781]; NDUFS2 (BioGRID) [PMID 33961781]; NECTIN3 (BioGRID) [PMID 33961781]; NIPAL1 (BioGRID) [PMID 33961781]; NPC1 (BioGRID) [PMID 33961781]; NR2F2 (IntAct/BioGRID) [PMID 28514442, 33961781]; NRN1 (IntAct/BioGRID) [PMID 28514442, 33961781]; NTSR1 (BioGRID) [PMID 33961781]; OSBPL8 (IntAct/BioGRID) [PMID 28514442, 33961781]; P2RX4 (IntAct/BioGRID) [PMID 28514442, 33961781]; PAQR7 (BioGRID) [PMID 33961781]; PDGFRA (BioGRID) [PMID 33961781]; PEX3 (BioGRID) [PMID 33961781]; PGAP4 (BioGRID) [PMID 33961781]; PGAP6 (IntAct/BioGRID) [PMID 28514442, 33961781]; PGRMC2 (BioGRID) [PMID 33961781]; PIGG (BioGRID) [PMID 33961781]; PIGM (BioGRID) [PMID 33961781]; PIGN (IntAct/BioGRID) [PMID 28514442, 33961781]; PIGO (BioGRID) [PMID 33961781].
SPPL2B interacts with PIGS (BioGRID) [PMID 33961781]; PIGT (BioGRID) [PMID 33961781]; PIGU (IntAct/BioGRID) [PMID 28514442, 33961781]; PIGW (IntAct/BioGRID) [PMID 28514442, 33961781]; PIP4P1 (BioGRID) [PMID 33961781]; PLD6 (IntAct/BioGRID) [PMID 28514442, 33961781]; PON2 (IntAct/BioGRID) [PMID 26186194, 28514442, 33961781]; POTEI (BioGRID) [PMID 33961781]; PRKN (IntAct) [PMID 32814053]; PRPS1 (IntAct) [PMID 32814053]; PSCA (BioGRID) [PMID 33961781]; PSEN1 (IntAct/BioGRID) [PMID 28514442, 33961781]; PSME2 (IntAct/BioGRID) [PMID 28514442, 33961781]; PTCH1 (IntAct/BioGRID) [PMID 26186194, 28514442, 33961781]; PTDSS2 (BioGRID) [PMID 33961781]; PTH1R (IntAct/BioGRID) [PMID 26186194, 28514442]; QSOX2 (BioGRID) [PMID 33961781]; RCE1 (BioGRID) [PMID 33961781]; RER1 (BioGRID) [PMID 33961781]; RFT1 (BioGRID) [PMID 33961781]; RIGI (BioGRID) [PMID 32513696]; RMND1 (IntAct/BioGRID) [PMID 28514442, 33961781]; RNF11 (IntAct) [PMID 32814053]; ROCK2 (BioGRID) [PMID 33961781]; SCN4A (BioGRID) [PMID 33961781].
SPPL2B interacts with SERINC1 (IntAct/BioGRID) [PMID 28514442]; SIDT2 (BioGRID) [PMID 33961781]; SIGMAR1 (BioGRID) [PMID 33961781]; SLC11A2 (BioGRID) [PMID 33961781]; SLC19A2 (IntAct/BioGRID) [PMID 28514442, 33961781]; SLC22A9 (BioGRID) [PMID 33961781]; SLC30A5 (IntAct/BioGRID) [PMID 28514442, 33961781]; SLC30A6 (IntAct/BioGRID) [PMID 28514442, 33961781]; SLC30A7 (BioGRID) [PMID 33961781]; SLC35B2 (IntAct/BioGRID) [PMID 28514442, 33961781]; SLC35F2 (IntAct/BioGRID) [PMID 28514442]; SLC35G2 (IntAct/BioGRID) [PMID 28514442, 33961781]; SLC38A5 (BioGRID) [PMID 33961781]; SLC39A1 (IntAct/BioGRID) [PMID 28514442]; SLC39A10 (BioGRID) [PMID 33961781]; SLC39A14 (BioGRID) [PMID 33961781]; SLC39A4 (BioGRID) [PMID 33961781]; SLC43A3 (BioGRID) [PMID 33961781]; SLC52A2 (IntAct/BioGRID) [PMID 28514442, 33961781]; SLC7A1 (BioGRID) [PMID 33961781]; SLC8A3 (IntAct/BioGRID) [PMID 26186194, 28514442, 33961781]; SNCA (IntAct) [PMID 32814053]; SORL1 (BioGRID) [PMID 33961781]; SPINK4 (IntAct/BioGRID) [PMID 28514442, 33961781]; SPNS1 (BioGRID) [PMID 33961781].
SPPL2B interacts with SPPL3 (IntAct/BioGRID) [PMID 28514442, 33961781]; STX18 (BioGRID) [PMID 33961781]; SURF4 (IntAct/BioGRID) [PMID 28514442, 33961781]; SYNE4 (IntAct/BioGRID) [PMID 26186194, 28514442]; TFRC (IntAct) [PMID 23384347]; TLCD1 (IntAct/BioGRID) [PMID 28514442, 33961781]; TM9SF3 (BioGRID) [PMID 33961781]; TMBIM6 (IntAct/BioGRID) [PMID 28514442, 33961781]; TMCO1 (BioGRID) [PMID 33961781]; TMED1 (IntAct/BioGRID) [PMID 28514442, 33961781]; TMED2 (BioGRID) [PMID 33961781]; TMED3 (BioGRID) [PMID 33961781]; TMED4 (IntAct/BioGRID) [PMID 28514442, 33961781]; TMED9 (IntAct/BioGRID) [PMID 28514442, 33961781]; TMEM126A (BioGRID) [PMID 33961781]; TMEM161A (BioGRID) [PMID 33961781]; TMEM165 (BioGRID) [PMID 33961781]; TMEM181 (BioGRID) [PMID 33961781]; TMEM186 (IntAct/BioGRID) [PMID 28514442, 33961781]; TMEM231 (BioGRID) [PMID 33961781]; TMEM41B (BioGRID) [PMID 33961781]; TMEM43 (IntAct/BioGRID) [PMID 28514442, 33961781]; TMEM63B (BioGRID) [PMID 33961781]; TMT1A (IntAct/BioGRID) [PMID 28514442]; TNFRSF10B (BioGRID) [PMID 33961781].
SPPL2B interacts with TOP3B (BioGRID) [PMID 35748872]; TOR1A (IntAct/BioGRID) [PMID 28514442, 33961781]; TSPAN3 (IntAct/BioGRID) [PMID 28514442, 33961781]; TTYH1 (BioGRID) [PMID 33961781]; TTYH3 (BioGRID) [PMID 33961781]; TVP23C (IntAct/BioGRID) [PMID 28514442, 33961781]; TXNDC15 (IntAct/BioGRID) [PMID 28514442, 33961781]; UNC93B1 (BioGRID) [PMID 33961781]; UPK1A (IntAct/BioGRID) [PMID 28514442]; UQCRH (BioGRID) [PMID 33961781]; UQCRQ (IntAct/BioGRID) [PMID 28514442, 33961781]; USP28 (IntAct/BioGRID) [PMID 28514442, 33961781]; UXS1 (BioGRID) [PMID 33961781]; VKORC1L1 (BioGRID) [PMID 33961781]; VMP1 (BioGRID) [PMID 33961781]; YIPF3 (BioGRID) [PMID 33961781]; YIPF4 (IntAct/BioGRID) [PMID 28514442]; YIPF5 (BioGRID) [PMID 33961781]; YIPF6 (IntAct/BioGRID) [PMID 28514442, 33961781]; YTHDC1 (BioGRID) [PMID 34048709].